Gene set: positive regulation of protein transport (GO:0051222)
Species: Caenorhabditis elegans
Database: WormEnrichr library GO Biological Process GeneRIF
Set type: genes linked to the term through PubMed papers that mention both

Genes (22):
dsh-2, jnk-1, pmk-1, vps-52, asm-3, age-1, daf-2, daf-16, itsn-1, tat-1, sma-10, pdhk-2, unc-13, lst-4, pmk-3, sup-1, sma-6, unc-18, mig-5, dkf-1, fpn-1.1, tom-1
